Drug targets in DrugBank (Homo sapiens), drug, status and target genes

6-{[(CYCLOHEXYLAMINO)CARBONYL]AMINO}HEXANOIC ACID (experimental): EPHX2
7-{[(CYCLOHEXYLAMINO)CARBONYL]AMINO}HEPTANOIC ACID (experimental): EPHX2
AR-9281 (status not stated): EPHX2
Ebselen (status not stated): EPHX2, KDM4A, ALB
N-Cyclohexyl-N'-(4-Iodophenyl)Urea (experimental): EPHX2
N-Cyclohexyl-N'-(Propyl)Phenyl Urea (experimental): EPHX2
N-Cyclohexyl-N'-Decylurea (experimental): EPHX2
N-[(CYCLOHEXYLAMINO)CARBONYL]GLYCINE (experimental): EPHX2
Cibinetide (status not stated): EPOR
Darbepoetin alfa (approved): EPOR
Dibromotyrosine (experimental): EPOR
Erythropoietin (approved): EPOR
Methoxy polyethylene glycol-epoetin beta (approved): EPOR
Peginesatide (approved): EPOR
5'-O-(L-Cysteinylsulfamoyl)adenosine (experimental): EPRS1
5'-O-(L-Prolylsulfamoyl)adenosine (experimental): EPRS1
5'-O-(N-(Alanyl)sulfamoyl)adenosine (experimental): EPRS1
AV-412 (status not stated): ERBB2, EGFR
BMS-599626 (status not stated): ERBB2, EGFR
CP-724714 (status not stated): ERBB2
CUDC-101 (status not stated): ERBB2, EGFR
IGN311 (status not stated): ERBB2, EGFR
Margetuximab (approved): ERBB2
Mubritinib (status not stated): ERBB2, EGFR
Pertuzumab (approved): ERBB2
Poziotinib (status not stated): ERBB2, EGFR
Sapitinib (status not stated): ERBB2
Tarloxotinib (status not stated): ERBB2, EGFR
Trastuzumab (approved): ERBB2
Trastuzumab emtansine (approved): ERBB2
Varlitinib (status not stated): ERBB2, EGFR
Zanidatamab (approved): ERBB2
Tucatinib (approved): ERBB3, ERBB2
Afatinib (approved): ERBB4, ERBB2, EGFR
CGI-1842 (status not stated): ERBB4
Dacomitinib (approved): ERBB4, ERBB2, EGFR
N~2~-1H-benzimidazol-5-yl-N~4~-(3-cyclopropyl-1H-pyrazol-5-yl)pyrimidine-2,4-diamine (experimental): ERN1
(2R,3R,4S)-3-(4-HYDROXYPHENYL)-4-METHYL-2-[4-(2-PYRROLIDIN-1-YLETHOXY)PHENYL]CHROMAN-6-OL (experimental): ESR1
(3AS,4R,9BR)-2,2-DIFLUORO-4-(4-HYDROXYPHENYL)-1,2,3,3A,4,9B-HEXAHYDROCYCLOPENTA[C]CHROMEN-8-OL (experimental): ESR1, ESR2
(3AS,4R,9BR)-4-(4-HYDROXYPHENYL)-1,2,3,3A,4,9B-HEXAHYDROCYCLOPENTA[C]CHROMEN-9-OL (experimental): ESR1
